Set: Rap1 signalling
Species: Homo sapiens
Database: Harmonizome dataset Reactome Pathways 2024
Link: https://reactome.org/PathwayBrowser/#/R-HSA-392517
Set type: pathway
Association: protein-pathway associations from curated pathways
Measurement: association by literature curation

Genes (16):
- PRKACA (protein kinase cAMP-activated catalytic subunit alpha)
- PRKACB (protein kinase cAMP-activated catalytic subunit beta)
- PRKACG (protein kinase cAMP-activated catalytic subunit gamma)
- PRKG1 (protein kinase cGMP-dependent 1)
- RAF1 (Raf-1 proto-oncogene, serine/threonine kinase)
- RAP1A (RAP1A, member of RAS oncogene family)
- RAP1B (RAP1B, member of RAS oncogene family)
- RAP1GAP (RAP1 GTPase activating protein)
- RAP1GAP2 (RAP1 GTPase activating protein 2)
- RAPGEF3 (Rap guanine nucleotide exchange factor 3)
- RAPGEF4 (Rap guanine nucleotide exchange factor 4)
- RASGRP1 (RAS guanyl releasing protein 1)
- RASGRP2 (RAS guanyl releasing protein 2)
- SIPA1 (signal-induced proliferation-associated 1)
- YWHAB (tyrosine 3-monooxygenase/tryptophan 5-monooxygenase activation protein beta)
- YWHAZ (tyrosine 3-monooxygenase/tryptophan 5-monooxygenase activation protein zeta)
